Organism: Gallus gallus
Source: Gene Ontology annotations
Aspect: biological process
Evidence codes: IBA biological aspect of ancestor

Genes annotated directly (1):
- CCDC92 (coiled-coil domain containing 92): involved in, IBA

GO term: NLRP3 inflammasome complex assembly
The aggregation, arrangement and bonding together of a set of components to form the NLRP3 inflammasome complex, occurring at the level of an individual cell.
Identifier: GO:0044546
Synonyms: NALP3 inflammasome complex assembly
Parent terms: is a canonical inflammasome complex assembly
